Organism: Homo sapiens
Source: miEAA, GO Annotations indirect mature

microRNAs (229):
hsa-let-7a-5p, hsa-let-7b-5p, hsa-let-7c-5p, hsa-let-7d-5p, hsa-let-7e-5p, hsa-let-7f-5p, hsa-let-7g-5p, hsa-let-7i-5p, hsa-miR-1-3p, hsa-miR-105-5p, hsa-miR-10a-5p, hsa-miR-1205, hsa-miR-1228-3p, hsa-miR-1236-3p, hsa-miR-1252-3p, hsa-miR-125a-3p, hsa-miR-1266-5p, hsa-miR-1279, hsa-miR-129-1-3p, hsa-miR-129-2-3p, hsa-miR-1304-5p, hsa-miR-1307-3p, hsa-miR-130b-5p, hsa-miR-132-3p, hsa-miR-1321,
hsa-miR-133a-3p, hsa-miR-1343-5p, hsa-miR-135b-5p, hsa-miR-144-3p, hsa-miR-1470, hsa-miR-155-5p, hsa-miR-15a-5p, hsa-miR-15b-5p, hsa-miR-16-5p, hsa-miR-17-5p, hsa-miR-182-5p, hsa-miR-1827, hsa-miR-188-5p, hsa-miR-1908-5p, hsa-miR-190a-3p, hsa-miR-1910-3p, hsa-miR-192-5p, hsa-miR-193b-5p, hsa-miR-195-5p, hsa-miR-197-3p, hsa-miR-198, hsa-miR-19a-3p, hsa-miR-19b-3p, hsa-miR-202-3p, hsa-miR-20a-5p,
hsa-miR-211-3p, hsa-miR-211-5p, hsa-miR-2467-3p, hsa-miR-25-3p, hsa-miR-2681-3p, hsa-miR-26b-5p, hsa-miR-27b-3p, hsa-miR-297, hsa-miR-299-3p, hsa-miR-29a-3p, hsa-miR-29a-5p, hsa-miR-29b-3p, hsa-miR-29c-3p, hsa-miR-3065-5p, hsa-miR-30a-3p, hsa-miR-30a-5p, hsa-miR-30e-3p, hsa-miR-3121-3p, hsa-miR-3127-3p, hsa-miR-3149, hsa-miR-3155a, hsa-miR-3155b, hsa-miR-3163, hsa-miR-3170, hsa-miR-3183,
hsa-miR-3191-5p, hsa-miR-3193, hsa-miR-320c, hsa-miR-323a-3p, hsa-miR-335-5p, hsa-miR-3529-3p, hsa-miR-3609, hsa-miR-361-3p, hsa-miR-3612, hsa-miR-3615, hsa-miR-365a-3p, hsa-miR-365b-3p, hsa-miR-3665, hsa-miR-3672, hsa-miR-377-5p, hsa-miR-378a-3p, hsa-miR-378j, hsa-miR-379-3p, hsa-miR-380-3p, hsa-miR-3922-5p, hsa-miR-409-3p, hsa-miR-410-3p, hsa-miR-411-3p, hsa-miR-4257, hsa-miR-4270,
hsa-miR-4276, hsa-miR-4281, hsa-miR-4302, hsa-miR-432-5p, hsa-miR-4326, hsa-miR-433-5p, hsa-miR-4418, hsa-miR-4441, hsa-miR-4450, hsa-miR-4458, hsa-miR-4469, hsa-miR-4491, hsa-miR-4495, hsa-miR-4500, hsa-miR-4518, hsa-miR-4528, hsa-miR-4536-5p, hsa-miR-4537, hsa-miR-455-3p, hsa-miR-4637, hsa-miR-4645-5p, hsa-miR-4655-5p, hsa-miR-4657, hsa-miR-4667-3p, hsa-miR-4673,
hsa-miR-4693-3p, hsa-miR-4710, hsa-miR-4719, hsa-miR-4723-3p, hsa-miR-4739, hsa-miR-4753-3p, hsa-miR-4755-3p, hsa-miR-4756-5p, hsa-miR-4768-5p, hsa-miR-4771, hsa-miR-4780, hsa-miR-4782-5p, hsa-miR-4786-5p, hsa-miR-484, hsa-miR-487b-3p, hsa-miR-491-5p, hsa-miR-5003-5p, hsa-miR-5008-5p, hsa-miR-509-3-5p, hsa-miR-509-5p, hsa-miR-510-5p, hsa-miR-518c-5p, hsa-miR-544a, hsa-miR-548c-3p, hsa-miR-5572,
hsa-miR-5585-5p, hsa-miR-5587-5p, hsa-miR-567, hsa-miR-5680, hsa-miR-5706, hsa-miR-591, hsa-miR-593-3p, hsa-miR-6086, hsa-miR-6089, hsa-miR-623, hsa-miR-634, hsa-miR-646, hsa-miR-648, hsa-miR-6499-3p, hsa-miR-650, hsa-miR-6511a-5p, hsa-miR-6515-3p, hsa-miR-6516-5p, hsa-miR-657, hsa-miR-662, hsa-miR-663a, hsa-miR-670-3p, hsa-miR-6733-3p, hsa-miR-6737-5p, hsa-miR-6741-3p,
hsa-miR-675-3p, hsa-miR-6754-5p, hsa-miR-6756-3p, hsa-miR-6756-5p, hsa-miR-6762-5p, hsa-miR-6764-3p, hsa-miR-6765-5p, hsa-miR-6766-5p, hsa-miR-6767-5p, hsa-miR-6769b-3p, hsa-miR-6777-5p, hsa-miR-6780b-3p, hsa-miR-6787-5p, hsa-miR-6793-3p, hsa-miR-6798-5p, hsa-miR-6801-5p, hsa-miR-6809-3p, hsa-miR-6812-5p, hsa-miR-6814-5p, hsa-miR-6817-3p, hsa-miR-6818-3p, hsa-miR-6819-5p, hsa-miR-6824-3p, hsa-miR-6825-5p, hsa-miR-6826-3p,
hsa-miR-6832-5p, hsa-miR-6833-3p, hsa-miR-6839-5p, hsa-miR-6844, hsa-miR-6845-3p, hsa-miR-6845-5p, hsa-miR-6855-5p, hsa-miR-6857-5p, hsa-miR-6864-3p, hsa-miR-6866-3p, hsa-miR-6873-3p, hsa-miR-6889-5p, hsa-miR-6890-5p, hsa-miR-6895-3p, hsa-miR-7-1-3p, hsa-miR-7-2-3p, hsa-miR-744-5p, hsa-miR-766-5p, hsa-miR-767-5p, hsa-miR-769-5p, hsa-miR-7853-5p, hsa-miR-7855-5p, hsa-miR-8084, hsa-miR-92a-2-5p, hsa-miR-92a-3p,
hsa-miR-93-5p, hsa-miR-938, hsa-miR-939-5p, hsa-miR-98-5p

microRNA set: platelet alpha granule (GO:0031091)
